Organism: Homo sapiens
Source: Harmonizome dataset HMDB Metabolites of Enzymes
Set type: metabolite
Association: protein-metabolite associations by manual literature curation
Measurement: association by literature curation

Genes (34):
APOA1, APOA4, APOA5, APOB, APOC3, APOE, CD36, CEL, CES1, CETP, CPT1A, CPT1B, CPT2, DGAT1, DGAT2, LIPA, LIPC, LIPE, LIPF, LIPG, LPL, MGLL, MOGAT1, MOGAT2, MOGAT3,
MTTP, P4HB, PLB1, PNLIP, PNLIPRP1, PNLIPRP2, PNPLA3, PNPLA4, SLC27A1

Set: TG(14:1(9Z)/20:2n6/20:3(5Z,8Z,11Z))
Link: http://www.hmdb.ca/metabolites/HMDB48120
